Organism: Danio rerio
Source: FishEnrichr library GO Biological Process 2018
Set type: genes annotated to a Gene Ontology biological process

Genes (14):
znf385a, tdrd7b, eif4ea, cyfip1, nudt21, eif3ha, eif4e1b, tdrd7a, piwil1, rpl10, cyfip2, pum3, mettl16, cdc123

Set: posttranscriptional regulation of gene expression (GO:0010608)
